Organism: Danio rerio
Source: FishEnrichr library GO Biological Process 2018
Set type: genes annotated to a Gene Ontology biological process

Genes (13):
- stmn2a (stathmin 2a)
- kif18a (kinesin family member 18A)
- tppp3 (tubulin polymerization-promoting protein family member 3)
- stmn3 (stathmin-like 3)
- stmnd1 (stathmin domain containing 1)
- stmn4l (stathmin-like 4, like)
- ckap5 (cytoskeleton associated protein 5)
- katnb1 (katanin regulatory subunit B1)
- stmn4 (stathmin-like 4)
- stmn1b (stathmin 1b)
- tppp2 (tubulin polymerization-promoting protein family member 2)
- stmn1a (stathmin 1a)
- stmn2b (stathmin 2b)

Gene list: microtubule polymerization or depolymerization (GO:0031109)
